Gene list: Norovirus Hu/GII.4/Rockdale/NSW006D/2009/AU full_polyprotein 1..1699
Species: Homo sapiens
Database: Enrichr library Virus-Host PPI P-HIPSTer 2020
Set type: human proteins that interact, or are predicted to interact, with a virus or viral protein
Resource: http://phipster.org/

Genes (50):
ABL1 APP ATM BAG3 BRCA1 CBX5 CD8A CDK2 CSNK2A1 CTNNB1 CUL1 CUL3 DIAPH1 ENAH EP300 ESR1 EVL EZR FASLG FN1 GRB2 HSP90AA1 HSP90AB1 LILRB1 MSN
NPM1 PFAS PKM SFN SQSTM1 SRC SRPK2 STAT1 STAT3 TAP2 TERF1 TERF2 TP53 TRAF2 TRIB3 VARS1 VCAM1 VCP WASF1 YWHAB YWHAE YWHAG YWHAH YWHAQ YWHAZ
